LESSEL-KREIENKAMP SYNDROME
Rattus norvegicus, Rat Genome Database disease ontology annotations

A neurodevelopmental disorder characterized by global developmental delay with intellectual disability and speech and language delay apparent from infancy or early childhood.

Identifier: DOID:9003372
Synonyms: LESKRES
Parent terms: is a Neurodevelopmental Disorders
Evidence codes: ISO sequence orthology

Genes annotated directly (1):
- Ago2 (argonaute RISC catalytic component 2): ISO from OMIM; ISO from ClinVar PMID:25741868
